Lrrc59
Mus musculus, miEAA, NPInter mature

microRNAs (7):
- mmu-miR-155-5p
- mmu-miR-497a-5p
- mmu-miR-294-3p
- mmu-miR-15a-3p
- mmu-miR-15b-3p
- mmu-miR-31-3p
- mmu-miR-195a-5p
